Compound: IPEROXO
Species: Homo sapiens
Database: DGIdb

Targets (5):
- CHRM1 (cholinergic receptor muscarinic 1): agonist; GuideToPharmacology
- CHRM2 (cholinergic receptor muscarinic 2): agonist; GuideToPharmacology
- CHRM3 (cholinergic receptor muscarinic 3): agonist; GuideToPharmacology
- CHRM4 (cholinergic receptor muscarinic 4): agonist; GuideToPharmacology
- CHRM5 (cholinergic receptor muscarinic 5): agonist; GuideToPharmacology
